# secondary active sulfate transmembrane transporter activity

Organism: Xenopus tropicalis
Source: Gene Ontology annotations
Aspect: molecular function
Evidence codes: IEA electronic annotation

Enables the secondary active transfer of sulfate from one side of a membrane to the other. Secondary active transport is the transfer of a solute across a membrane, up its concentration gradient. The transporter binds the solute and undergoes a series of conformational changes. Transport works equally well in either direction and is driven by a chemiosmotic source of energy. Secondary active transporters include symporters and antiporters.

Genes annotated directly: enables, IEA (8):
- slc26a1 (solute carrier family 26 (anion exchanger), member 1)
- slc26a11 (solute carrier family 26 (anion exchanger), member 11)
- slc26a2 (solute carrier family 26 member 2)
- slc26a3.2 (solute carrier family 26 member 3)
- slc26a3.3 (solute carrier family 26 member 3 gene 3)
- slc26a4.3 (solute carrier family 26 member 4 gene 3)
- slc26a5 (solute carrier family 26 member 5)
- slc26a6 (solute carrier family 26 member 6)

Further genes annotated to more specific terms (2):
slc13a1, slc13a4l

Identifier: GO:0008271
Synonyms: secondary active sulphate transmembrane transporter activity; sulphate porter activity
Parent terms: is a sulfate transmembrane transporter activity; is a secondary active transmembrane transporter activity
Child terms with annotated genes: sodium:sulfate symporter activity (2)
